GO0030858 positive regulation of epithelial cell differentiation
Homo sapiens, miEAA, miRWalk GO mature

microRNAs (29):
hsa-let-7b-5p hsa-miR-1-3p hsa-miR-101-3p hsa-miR-106b-5p hsa-miR-10b-5p hsa-miR-122-5p hsa-miR-126-3p hsa-miR-128-3p hsa-miR-135a-5p hsa-miR-135b-5p hsa-miR-140-5p hsa-miR-145-5p hsa-miR-148a-3p hsa-miR-148b-3p hsa-miR-155-5p hsa-miR-186-5p hsa-miR-192-5p hsa-miR-199a-5p hsa-miR-21-5p hsa-miR-210-3p hsa-miR-215-5p hsa-miR-27a-3p hsa-miR-335-5p hsa-miR-34a-5p hsa-miR-34b-3p
hsa-miR-34c-5p hsa-miR-429 hsa-miR-522-3p hsa-miR-98-5p
